lesion of sciatic nerve
Drosophila melanogaster, Alliance of Genome Resources disease annotations

Identifier: DOID:12528
Synonyms: sciatic nerve lesion; sciatic nerve lesions
Parent terms: is a mononeuritis of lower limb
Child terms with annotated genes: sciatic neuropathy (86)
Evidence codes: IEA electronic annotation

Associated genes (4):
- CAH1 (Carbonic anhydrase 1): marker via orthology, IEA based on Ca3 (Rno)
- CAH3 (Carbonic anhydrase 3): marker via orthology, IEA based on Ca3 (Rno)
- D (Dichaete): marker via orthology, IEA based on Sox2 (Rno)
- Src42A (Src oncogene at 42A): marker via orthology, IEA based on Src (Rno)

Further genes annotated to more specific terms (86):
- AstC-R2 (Allatostatin C receptor 2)
- Blos2 (Biogenesis of lysosome-related organelles complex 1, subunit 2)
- btl (breathless)
- Bx42 (Bx42)
- Ca-alpha1D (Ca[2+]-channel protein alpha[[1]] subunit D)
- Ca-alpha1T (Ca[2+]-channel protein alpha[[1]] subunit T)
- cact (cactus)
- CalpA (Calpain-A)
- CalpB (Calpain-B)
- Cat (Catalase)
- CatB (Catalase B)
- CG42673 (uncharacterized protein)
- CG43366 (uncharacterized protein)
- CG7724 (uncharacterized protein)
- CrebB (Cyclic-AMP response element binding protein B)
- dap (dacapo)
- Dcp-1 (Death caspase-1)
- Decay (Death executioner caspase related to Apopain/Yama)
- Drice (Death related ICE-like caspase)
- Dsp1 (Dorsal switch protein 1)
- fne (found in neurons)
- Fur2 (Furin 2)
- Gli (Gliotactin)
- GlnRS (Glutaminyl-tRNA synthetase)
- gskt (gasket)
- Ho (Heme oxygenase)
- hop (hopscotch)
- htl (heartless)
- Irk1 (Inwardly rectifying potassium channel 1)
- Jra (Jun-related antigen)
- Lamp1 (Lamp1)
- LRP1 (LDL receptor protein 1)
- LysRS (Lysyl-tRNA synthetase)
- Mhc (Myosin heavy chain)
- mTor (mechanistic Target of rapamycin)
- nan (nanchung)
- nec (necrotic)
- Nf1 (Neurofibromin 1)
- Nlg1 (Neuroligin 1)
- Nlg2 (Neuroligin 2)
- Nlg3 (Neuroligin 3)
- Nlg4 (Neuroligin 4)
- Nmdar1 (NMDA receptor 1)
- Nmdar2 (NMDA receptor 2)
- Nmnat (Nicotinamide mononucleotide adenylyltransferase)
- para (paralytic)
- PCNA (Proliferating cell nuclear antigen)
- PCNA2 (Proliferating cell nuclear antigen 2)
- Polr3I (RNA polymerase III subunit I)
- Psi (P-element somatic inhibitor)
- Pu (Punch)
- Pvr (PDGF- and VEGF-receptor related)
- Ran (Ran)
- RanGAP (Ran GTPase activating protein)
- Rchy1 (Ring finger and CHY zinc finger domain containing 1)
- schlank (schlank)
- sgg (shaggy)
- Shaw (Shaker cognate w)
- Shawl (Shaw-like)
- Sod1 (Superoxide dismutase 1)
- Sod3 (Superoxide dismutase 3)
- Spn27A (Serpin 27A)
- Spn28B (Serpin 28B)
- Spn28Da (Serpin 28Da)
- Spn28Dc (Serpin 28Dc)
- Spn28F (Serpin 28F)
- Spn31A (Serpin 31A)
- Spn38F (Serpin 38F)
- Spn42Dc (Serpin 42Dc)
- Spn42Dd (Serpin 42Dd)
- Spn43Aa (Serpin 43Aa)
- Spn47C (Serpin 47C)
- Spn53F (Serpin 53F)
- Spn55B (Serpin 55B)
- Spn85F (Serpin 85F)
- Spn88Ea (Serpin 88Ea)
- Spn88Eb (Serpin 88Eb)
- srl (spargel)
- sta (stubarista)
- Sur (Sulfonylurea receptor)
- Tehao (tehao)
- Timp (Tissue inhibitor of metalloproteases)
- Tl (Toll)
- Tollo (tollo)
- VGlut (Vesicular glutamate transporter)
- vn (vein)
